colonic disease
Drosophila melanogaster, Alliance of Genome Resources disease annotations

A intestinal disease located in the colon.

Identifier: DOID:5353
Synonyms: colon disorder; colonic diseases
Parent terms: is a intestinal disease
Child terms with annotated genes: colitis (111); intestinal pseudo-obstruction (10); functional diarrhea (1); megacolon (22); functional colonic disease (12); Colorectal Neoplasms (379)
Further genes annotated only to more specific terms: 430
Evidence codes: IEA electronic annotation

Associated genes (50):
- Apc2 (Adenomatous polyposis coli 2): implicated via orthology, IEA based on Apc (Rno)
- CAH4 (Carbonic anhydrase 4): marker via orthology, IEA based on CA12 (Hsa)
- Kdm5 (Lysine demethylase 5): implicated via orthology, IEA based on KDM5B (Hsa)
- CycE (Cyclin E): marker via orthology, IEA based on Ccne1 (Rno)
- hop (hopscotch): marker via orthology, IEA based on Jak3 (Rno)
- ry (rosy): marker via orthology, IEA based on Xdh (Rno)
- RunxA (Runt related A): implicated via orthology, IEA based on RUNX3 (Hsa)
- Pms2 (Pms2): implicated via orthology, IEA based on PMS2 (Hsa)
- PolD1 (DNA polymerase delta subunit 1): implicated via orthology, IEA based on POLD1 (Hsa)
- Kdm4A (Lysine demethylase 4A): marker via orthology, IEA based on KDM4B (Hsa)
- sima (similar): implicated via orthology, IEA based on HIF1A (Hsa)
- kay (kayak): implicated via orthology, IEA based on FOS (Hsa)
- St1 (Sulfotransferase 1): implicated via orthology, IEA based on SULT1A1 (Hsa)
- Nap1 (Nucleosome assembly protein 1): marker via orthology, IEA based on NAP1L1 (Hsa)
- sgg (shaggy): implicated via orthology, IEA based on GSK3B (Hsa) | marker via orthology, IEA based on GSK3B (Hsa)
- rl (rolled): marker via orthology, IEA based on MAPK1 (Hsa), MAPK3 (Hsa)
- Sod2 (Superoxide dismutase 2 (Mn)): implicated via orthology, IEA based on SOD2 (Hsa)
- HDAC1 (Histone deacetylase 1): implicated via orthology, IEA based on HDAC2 (Hsa)
- Hrb98DE (Heterogeneous nuclear ribonucleoprotein at 98DE): marker via orthology, IEA based on HNRNPA1 (Hsa)
- PolE1 (DNA polymerase epsilon subunit 1): implicated via orthology, IEA based on POLE (Hsa)
- Myc (Myc): implicated via orthology, IEA based on Myc (Rno)
- CAH16 (Carbonic anhydrase 16): marker via orthology, IEA based on CA12 (Hsa)
- Ts (Thymidylate synthase): marker via orthology, IEA based on Tyms (Rno)
- Mnn1 (Menin 1): implicated via orthology, IEA based on Men1 (Rno)
- CAH9 (Carbonic anhydrase 9): marker via orthology, IEA based on CA12 (Hsa)
- Mp (Multiplexin): implicated via orthology, IEA based on Col18a1 (Rno)
- G9a (G9a): implicated via orthology, IEA based on EHMT2 (Hsa)
- sav (salvador): implicated via orthology, IEA based on Sav1 (Mmu)
- Ras85D (Ras oncogene at 85D): implicated via orthology, IEA based on KRAS (Hsa)
- Apc (APC-like): implicated via orthology, IEA based on Apc (Rno)
- CAH6 (Carbonic anhydrase 6): marker via orthology, IEA based on CA12 (Hsa)
- Ercc1 (Ercc1): implicated via orthology, IEA based on ERCC1 (Hsa)
- r (rudimentary): marker via orthology, IEA based on Cad (Rno)
- St3 (Sulfotransferase 3): implicated via orthology, IEA based on SULT1A1 (Hsa)
- RunxB (Runt related B): implicated via orthology, IEA based on RUNX3 (Hsa)
- Raf (Raf oncogene): implicated via orthology, IEA based on BRAF (Hsa)
- SmF (Small ribonucleoprotein particle protein SmF): marker via orthology, IEA based on SNRPF (Hsa)
- pix (pixie): marker via orthology, IEA based on ABCE1 (Hsa)
- bsk (basket): marker via orthology, IEA based on MAPK8 (Hsa)
- run (runt): implicated via orthology, IEA based on RUNX3 (Hsa)
- CAH7 (Carbonic anhydrase 7): marker via orthology, IEA based on CA12 (Hsa)
- mre11 (meiotic recombination 11): implicated via orthology, IEA based on MRE11 (Hsa)
- Pi3K21B (Pi3K21B): marker via orthology, IEA based on PIK3R3 (Hsa)
- gskt (gasket): implicated via orthology, IEA based on GSK3B (Hsa) | marker via orthology, IEA based on GSK3B (Hsa)
- Spn (Spinophilin): marker via orthology, IEA based on PPP1R9B (Hsa)
- Kdm4B (Lysine demethylase 4B): marker via orthology, IEA based on KDM4B (Hsa)
- mil (milkah): marker via orthology, IEA based on NAP1L1 (Hsa)
- CAH5 (Carbonic anhydrase 5): marker via orthology, IEA based on CA12 (Hsa)
- Hrb87F (Heterogeneous nuclear ribonucleoprotein at 87F): marker via orthology, IEA based on HNRNPA1 (Hsa)
- glo (glorund): marker via orthology, IEA based on HNRNPH1 (Hsa)
